Kinase: TTBK2 (tau tubulin kinase 2)
Species: Homo sapiens
Database: KEA3, BioGRID 2021 library
Content: binding partners from BioGRID

Interacting proteins (14):
AGO2, CEP164, CFTR, COPS5, CSK, FKBP15, KLHL12, MCM2, MCRS1, PGRMC1, PTEN, TTBK1, VIRMA, ZWINT
